Organism: Sus scrofa
Source: Gene Ontology annotations
Aspect: molecular function
Evidence codes: IBA biological aspect of ancestor; IEA electronic annotation

Genes annotated directly (2):
- CBR2 (carbonyl reductase 2): enables, IBA
- DCXR: enables, IEA; IBA

GO term: L-xylulose reductase (NADPH) activity
Catalysis of the reaction: NADP+ + xylitol = L-xylulose + H+ + NADPH.
Identifier: GO:0050038
Parent terms: is a oxidoreductase activity, acting on the CH-OH group of donors, NAD or NADP as acceptor
